response to lipid
Homo sapiens, Harmonizome dataset GO Biological Process Annotations 2023

Any process that results in a change in state or activity of a cell or an organism (in terms of movement, secretion, enzyme production, gene expression, etc.) as a result of a lipid stimulus. (Gene Ontology, GO_0033993)

Link: http://amigo.geneontology.org/amigo/term/GO_0033993
Set type: biological process
Association: gene-biological process associations from curated gene annotations
Measurement: association by literature curation

Genes (111):
- ABCA2 (ATP binding cassette subfamily A member 2)
- ABCG1 (ATP binding cassette subfamily G member 1)
- ACER2 (alkaline ceramidase 2)
- ADAM17 (ADAM metallopeptidase domain 17)
- ALAS1 (5'-aminolevulinate synthase 1)
- ALDH1A2 (aldehyde dehydrogenase 1 family member A2)
- ALPL (alkaline phosphatase, biomineralization associated)
- ANXA1 (annexin A1)
- APOA4 (apolipoprotein A4)
- AQP3 (aquaporin 3 (Gill blood group))
- ASCL1 (achaete-scute family bHLH transcription factor 1)
- ASXL1 (ASXL transcriptional regulator 1)
- BGLAP (bone gamma-carboxyglutamate protein)
- CD36 (CD36 molecule (CD36 blood group))
- CD6 (CD6 molecule)
- CDKN2D (cyclin dependent kinase inhibitor 2D)
- CITED1 (Cbp/p300 interacting transactivator with ED-rich tail 1)
- CPS1 (carbamoyl-phosphate synthase 1)
- CSN1S1 (casein alpha s1)
- CTNNB1 (catenin beta 1)
- CTSH (cathepsin H)
- CYP24A1 (cytochrome P450 family 24 subfamily A member 1)
- CYP27B1 (cytochrome P450 family 27 subfamily B member 1)
- EHHADH (enoyl-CoA hydratase and 3-hydroxyacyl CoA dehydrogenase)
- ERBIN (erbb2 interacting protein)
- ESR1 (estrogen receptor 1)
- F2R (coagulation factor II thrombin receptor)
- FBXO3 (F-box protein 3)
- FER (FER tyrosine kinase)
- FFAR1 (free fatty acid receptor 1)
- FGFR4 (fibroblast growth factor receptor 4)
- FOXA1 (forkhead box A1)
- FOXO1 (forkhead box O1)
- FOXO3 (forkhead box O3)
- FOXP1 (forkhead box P1)
- GATA6 (GATA binding protein 6)
- GCH1 (GTP cyclohydrolase 1)
- GH1 (growth hormone 1)
- GPX3 (glutathione peroxidase 3)
- HMGB2 (high mobility group box 2)
- HNRNPA0 (heterogeneous nuclear ribonucleoprotein A0)
- HSD17B2 (hydroxysteroid 17-beta dehydrogenase 2)
- IFNAR1 (interferon alpha and beta receptor subunit 1)
- IL12A (interleukin 12A)
- IL1B (interleukin 1 beta)
- IL23R (interleukin 23 receptor)
- ILDR1 (immunoglobulin like domain containing receptor 1)
- IRAK1 (interleukin 1 receptor associated kinase 1)
- IRAK3 (interleukin 1 receptor associated kinase 3)
- JAK2 (Janus kinase 2)
- LGALS9 (galectin 9)
- LIAS (lipoic acid synthetase)
- LY96 (lymphocyte antigen 96)
- MAPKAPK2 (MAPK activated protein kinase 2)
- MAPKAPK3 (MAPK activated protein kinase 3)
- MICB (MHC class I polypeptide-related sequence B)
- NKX3-1 (NK3 homeobox 1)
- NOCT (nocturnin)
- NOS1 (nitric oxide synthase 1)
- NOS2 (nitric oxide synthase 2)
- NOS3 (nitric oxide synthase 3)
- OTUD5 (OTU deubiquitinase 5)
- OVCA2 (OVCA2 serine hydrolase domain containing)
- PALM3 (paralemmin 3)
- PAQR7 (progestin and adipoQ receptor family member 7)
- PAQR8 (progestin and adipoQ receptor family member 8)
- PELI1 (pellino E3 ubiquitin protein ligase 1)
- PLCG2 (phospholipase C gamma 2)
- POLR2D (RNA polymerase II subunit D)
- PPARG (peroxisome proliferator activated receptor gamma)
- PRDX3 (peroxiredoxin 3)
- PTPN22 (protein tyrosine phosphatase non-receptor type 22)
- RARA (retinoic acid receptor alpha)
- RARG (retinoic acid receptor gamma)
- RPS6KA3 (ribosomal protein S6 kinase A3)
- RXRA (retinoid X receptor alpha)
- RXRB (retinoid X receptor beta)
- RXRG (retinoid X receptor gamma)
- S100A14 (S100 calcium binding protein A14)
- S100A7 (S100 calcium binding protein A7)
- S100A8 (S100 calcium binding protein A8)
- S100A9 (S100 calcium binding protein A9)
- SCD (stearoyl-CoA desaturase)
- SELE (selectin E)
- SELP (selectin P)
- SLC11A1 (solute carrier family 11 member 1)
- SLPI (secretory leukocyte peptidase inhibitor)
- SMAD6 (SMAD family member 6)
- SNCA (synuclein alpha)
- SOCS2 (suppressor of cytokine signaling 2)
- SOX9 (SRY-box transcription factor 9)
- SPP1 (secreted phosphoprotein 1)
- SRR (serine racemase)
- STAT3 (signal transducer and activator of transcription 3)
- STAT5B (signal transducer and activator of transcription 5B)
- STRN3 (striatin 3)
- SYK (spleen associated tyrosine kinase)
- TAB2 (TGF-beta activated kinase 1 (MAP3K7) binding protein 2)
- TGFB1 (transforming growth factor beta 1)
- TIRAP (TIR domain containing adaptor protein)
- TLR4 (toll like receptor 4)
- TMEM161A (transmembrane protein 161A)
- TNFRSF11A (TNF receptor superfamily member 11a)
- TREM2 (triggering receptor expressed on myeloid cells 2)
- TRIB1 (tribbles pseudokinase 1)
- TRIM16 (tripartite motif containing 16)
- TRIM6 (tripartite motif containing 6)
- VPS4B (vacuolar protein sorting 4 homolog B)
- WNT8A (Wnt family member 8A)
- WNT8B (Wnt family member 8B)
- WNT9B (Wnt family member 9B)
